Organism: Mus musculus
Source: MSigDB 2026.2.Mm, Mammalian Phenotype Ontology

Members (56):
Mc2r, Cnot6l, Adcy3, Acot13, Cmklr2, Cav1, Gnas, Lep, Snrk, Mark4, Cnot3, Cers6, Zfp516, Mir485, Clstn3, Acad8, Taf7l, Lncenc1, Arid5b, Sra1, C2cd5, Mogat2, Arrdc3, Sertad2, Prkg1,
Lclat1, Twist2, Lipa, Mc3r, Fgl1, Adgra1, Pck1, Esrra, Lrp6, Gpd2, Ffar4, Ehd2, Lpin1, Pparg, Plin3, Plac8, Acer1, Fgf21, Npr3, Adipor2, Kl, Acot11, Eepd1, Crhr2, Abhd6,
Sln, Crtc3, Ccdc92, Ncoa3, Plin1, Foxa3

Gene list: MP_ABNORMAL_BROWN_FAT_CELL_MORPHOLOGY
any structural anomaly of cells from the thermogenic form of adipose tissue found in newborns of many species, including humans, and in hibernating mammals; brown fat is capable of rapid liberation of energy and seems to be important in the maintenance of body temperature immediately after birth and upon waking from hibernation; brown adipocytes contain multiple small droplets of triglycerides and a high number of mitochondria
Exact source: MP:0009116
